GO term: RNA-directed RNA polymerase complex
Species: Bos taurus
Database: Gene Ontology annotations
Description: A protein complex that possesses RNA-directed RNA polymerase activity.
Identifier: GO:0031379
Parent terms: is a RNA polymerase complex
Child terms with annotated genes: nuclear RNA-directed RNA polymerase complex (1); TERT-RMRP complex (1)
Aspect: cellular component
Evidence codes: IEA electronic annotation

Genes annotated directly (1):
- TERT (telomerase reverse transcriptase): part of, IEA

Further genes annotated to more specific terms (1):
- ZNFX1 (zinc finger NFX1-type containing 1)
